Gene list: PMC4726337-srep19705-s3.xls-M IL-4 Vs M IFN-γ LPS-Unnamed 12 IRF6
Species: Homo sapiens
Database: Enrichr library Rummagene transcription factors
Study: PMC4726337
Set type: gene sets mined from supplementary tables of open-access papers
Resource: https://rummagene.com/

Genes (1321):
AADAC, AADAT, ABCA9, ABI3, ABLIM2, ABR, ACAT2, ACBD5, ACOX2, ACOX3, ACOXL, ACP4, ACSL1, ACSS1, ACTB, ACTG2, ACTR2, ACVR1B, ADAM8, ADAM9, ADAMTS14, ADAMTS3, ADAMTSL5, ADARB1, ADAT2,
ADCY6, ADD2, ADHFE1, ADM2, ADNP2, AFAP1L1, AFMID, AGAP1, AGBL1, AGPAT2, AHCY, AHNAK, AIG1, AIMP2, AIRE, AJM1, AKAP14, AKT3, ALOX5, AMOTL2, AMZ2, ANKH, ANKMY1, ANKRD1, ANKRD65,
ANO1, ANP32B, ANP32E, ANTKMT, ANXA8, ANXA8L1, AP3B1, APC2, APLP2, APOBEC3B, APOBEC3D, APOBEC3F, APOBEC3G, APOBEC3H, APOC1, APOC2, APOC4, APOD, APP, AQP3, AQP7, AQP7B, AQP7P3, ARB2A, ARCN1,
ARHGAP26, ARHGAP8, ARHGEF37, ARID1A, ARID5B, ARL5B, ARRDC3, ARRDC4, ARSI, ASAP2, ASCC3, ASIP, ASMT, ATAD2B, ATAD3A, ATAD3B, ATAD3C, ATG12, ATG4B, ATL3, ATP11A, ATP5F1C, ATP5MC2, ATP5ME, ATP6V1A,
ATP6V1B1, ATXN7L3B, AURKAIP1, AUTS2, AVIL, AZGP1, B4GALNT2, B4GALT2, BAMBI, BANP, BASP1, BATF3, BBIP1, BBX, BCL11A, BCL7A, BCO2, BCOR, BDH1, BEX1, BEX2, BIN2, BIRC5, BNIP3, BOD1L1,
BOLA3, BPIFA2, BPIFA3, BRD9, BRIP1, BRMS1L, BRWD1, BSCL2, BSDC1, BTLA, BTN2A1, BTN2A2, BTN2A3P, BTNL9, C1QA, C1QB, C1QL4, C1RL, C8orf44-SGK3, CA2, CA4, CAAP1, CABP1, CABYR, CACNA2D2,
CACNB2, CACNG5, CADM2, CALD1, CAMP, CAPN10, CARD9, CASD1, CASP3, CASP7, CASP8, CASS4, CATSPERD, CBS, CBX3, CCDC117, CCDC18, CCDC183, CCDC42, CCDC59, CCDC71L, CCDC77, CCDC93, CCKAR, CCL1,
CCL15, CCL18, CCL2, CCL23, CCL3, CCL3L1, CCL3L3, CCL4, CCL4L1, CCL4L2, CCL7, CCL8, CCN2, CCNE1, CCT6B, CCZ1, CCZ1B, CD163, CD1D, CD200, CD207, CD22, CD274, CD276, CD302,
CD34, CD38, CD46, CD9, CDC42EP2, CDC42SE2, CDC45, CDCP2, CDK12, CDK20, CDKAL1, CDKN2AIP, CDKN3, CDS2, CDX2, CDYL2, CEACAM20, CEP170B, CEP63, CEP68, CEP72, CFAP44, CFAP45, CFAP95, CFLAR,
CHCHD10, CHCHD6, CHFR, CHMP4B, CHMP4BP1, CHMP5, CHMP7, CILK1, CLASP1, CLCN3, CLCNKA, CLCNKB, CLEC11A, CLEC4D, CLEC4E, CLEC6A, CLIP1, CLMP, CLN6, CLNK, CLOCK, CLPTM1, CLSPN, CLSTN3, CNN2,
CNOT4, CNOT6, COG5, COL6A3, COPG1, COPS9, COQ6, CORO2A, CP, CPA5, CPLX4, CPT1A, CPTP, CPXM2, CREBRF, CRELD2, CSF1, CSF2RA, CSGALNACT1, CSPP1, CST7, CTDP1, CTNND1, CTSA, CTSO,
CTXN3, CUL7, CX3CR1, CXCL14, CXCR5, CYP3A43, CYP3A5, CYP8B1, D2HGDH, DAZAP2, DBI, DCP1A, DCT, DCTN1, DCTN4, DDC, DEGS1, DENND11, DENND3, DENND6A, DERL3, DFFB, DGCR2, DHRS11, DHX8,
DHX9, DICER1, DIDO1, DIO1, DIP2C, DLK1, DLX1, DMKN, DNAAF19, DNAH6, DNAJC12, DNAJC22, DNASE1L3, DNASE2B, DNMT3L, DNPH1, DOK2, DPCD, DPH2, DPH5, DRC9, DTNA, DTNBP1, DUSP10, DUSP23,
DYNC1H1, DYNLT2, DYNLT2B, DYRK3, DZANK1, EBF4, ECT2L, EDEM3, EDF1, EEF1A2, EEF2K, EFCC1, EFTUD2, EHBP1L1, EIF2A, EIF2D, EIF2S2, EIF4E3, EIF4H, ELN, ELOA, ELOVL6, ENPEP, ENPP6, ENTPD4,
ENTPD5, ENTR1, EPHA6, EPHA8, EPHX1, EPSTI1, ERBIN, ERC1, ESAM, ESPNL, ESRP1, ETS1, ETS2, ETV4, EVA1C, EVI2B, EXOC5, FABP1, FAM114A1, FAM117A, FAM171A2, FAM184A, FAM187B, FAM209A, FAM209B,
FAM20C, FAM3D, FANCI, FAR2, FARP1, FARP2, FBLN1, FBXL5, FBXO2, FBXO31, FBXO44, FBXO6, FBXW11, FBXW4, FBXW8, FCGR1A, FCGR1BP, FCHO2, FCMR, FEM1C, FER, FETUB, FFAR1, FFAR2, FGF8,
FGFBP1, FHDC1, FHL3, FIGLA, FLCN, FLNB, FLT4, FMNL3, FMO5, FOXC1, FOXC2, FOXP1, FOXQ1, FOXR1, FPR2, FPR3, FRG1, FSCN1, FSTL4, FUT8, FXYD3, FXYD5, FYRD1, FZD10, FZD2,
GADD45G, GAL3ST2, GALNT12, GALNT6, GALP, GAMT, GANAB, GAS2L2, GAS6, GASK1A, GATD3, GCHFR, GDF7, GET1, GFAP, GFRA2, GIMAP4, GIMAP6, GIMAP7, GIMAP8, GJB2, GLG1, GLI3, GNAI2, GNAT1,
GNB1L, GNG5, GNG5B, GNMT, GNPDA1, GORASP1, GPC2, GPCPD1, GPD1, GPD2, GPN1, GPR132, GPR150, GPR27, GPR35, GPR84, GPSM1, GPX4, GPX6, GRAMD1C, GRB10, GRHL2, GRID1, GRM8, GSAP,
GSTO1, GSTO2, GUCA1A, GUCA1ANB-GUCA1A, GUCY1A1, GUCY1B1, GYG1, H2AC18, H2AC19, H2AC4, H2AC8, H2BC13, H3C13, H3C14, H3C15, H3C2, HAGHL, HAND2, HBEGF, HBP1, HCFC2, HEG1, HELZ, HEPHL1, HERC4,
HERPUD2, HGS, HHAT, HLF, HMBS, HMGN1, HNRNPA2B1, HNRNPAB, HNRNPD, HOXC10, HOXC11, HOXC13, HOXC4, HOXD10, HOXD13, HPCA, HPCAL1, HPCAL4, HPS5, HRAS, HS1BP3, HS3ST2, HSCB, HSPA13, HSPA8,
HSPB7, HSPH1, HTR3B, HTR5A, HTR7, HTRA4, HYAL1, HYAL2, HYCC1, HYCC2, ICAM1, ICAM4, ICOSLG, IDH3B, IFITM1, IFITM3, IFNGR1, IFRD2, IFT122, IFT46, IFT57, IFT74, IGSF9, IKZF1, IKZF3,
IL10, IL12B, IL15RA, IL18, IL19, IL1R1, IL1R2, IL22RA2, IL2RA, IL31, IL3RA, IMMP2L, INCENP, ING5, INPP4A, INSIG2, INTS7, IPO9, IQCK, IRAG1, IRF2, IRF7, ISLR2, ITGA6, ITGB1BP1,
ITIH1, ITPRIP, JADE1, JAK2, JAKMIP1, JARID2, KAT7, KBTBD13, KCNC4, KCNIP2, KCNK7, KDR, KIAA1217, KIDINS220, KIF16B, KIF23, KIRREL2, KLC4, KLF11, KLF3, KLHDC7B, KLHL5, KLK1, KLK11, KLK12,
KLK15, KLK5, KLK7, KMT5B, KNG1, KPNA6, KY, LACTB, LAMA4, LARP4B, LAT2, LATS2, LBX1, LCK, LCLAT1, LDB3, LGALS12, LGALSL, LHFPL6, LNPK, LRFN5, LRP5, LRPAP1, LRRC19, LRRC3,
LRRC30, LRRC43, LRRC45, LRRC58, LRRC61, LRRK2, LSM6, LSMEM2, LTBP2, LURAP1, LY75, LY75-CD302, LYRM4, LYSMD3, MACROD1, MAL, MAMDC2, MAMDC4, MAN2C1, MAP1LC3B, MAP1LC3B2, MAP2K6, MAP4, MAP4K4, MAPK11,
MAPK13, MAPRE2, MARCHF7, MARCKSL1, MARK2, MAST4, MBD4, MBIP, MBLAC1, MBNL1, MBOAT2, MC3R, MCAM, MCM10, MCMBP, MCRIP1, MCTP2, MED1, MED30, METAP1D, METRN, METTL14, METTL26, MFAP3L, MFSD11,
MFSD6L, MGAT3, MGAT4A, MGAT5B, MGME1, MGST2, MIB2, MICOS13, MIDN, MLEC, MLLT10, MMP11, MMP16, MMP28, MOB1A, MORN1, MPHOSPH10, MPP7, MRPL12, MRPL2, MRPL21, MRPL22, MRPL4, MRPS17, MSI2,
MSLN, MTF2, MTHFSD, MTMR11, MTOR, MTRES1, MUC13, MUC20, MX1, MX2, MXRA8, MYH8, MYL12A, MYL12B, MYLK4, MYPN, MYT1L, NAA40, NACC2, NAF1, NAGK, NANOS3, NARF, NCKAP1, NCKAP5L,
NCOA3, NDC80, NDEL1, NDUFB4, NDUFS7, NDUFS8, NEBL, NECAP2, NECTIN1, NECTIN2, NEDD1, NEK6, NFE2, NFX1, NFYA, NFYC, NGFR, NHLRC3, NHP2, NIF3L1, NKX3-2, NKX6-2, NLRP3, NLRP5, NNMT,
NOL6, NOVA1, NPB, NPHS1, NR0B2, NR3C2, NR4A3, NRGN, NSL1, NSUN2, NUDC, NUDT14, NVL, NXF3, OASL, OAZ2, OCM, OCM2, OGA, OGT, OPTN, OR10K2, OR2A14, OR2B6, OR2J1,
OR2J2, OR2J3, OR2T12, OR2T33, OR2T8, OR2V1, OR4D5, OR51T1, OR6F1, OTOR, OTUD1, OTUD3, OVOL1, OXCT2, OXR1, P2RX2, P2RX4, P2RX7, PABPC4, PACS2, PALM2AKAP2, PANX1, PAPOLG, PAPPA, PAQR5,
PARP11, PAXBP1, PCBP2, PCIF1, PCNX1, PCSK6, PCTP, PCYT1A, PDCD1LG2, PDE6G, PDGFB, PDGFRB, PDHB, PDX1, PDZD7, PEG10, PELI1, PEX11A, PEX12, PEX5, PFKFB2, PFKFB3, PFKFB4, PGA3, PGA4,
PGA5, PGS1, PHACTR2, PHB1, PHC1, PHC2, PHF10, PHLDA3, PHOSPHO1, PHPT1, PHYH, PIGM, PIH1D2, PIK3C2A, PIK3R5, PITX2, PKIB, PKNOX2, PLA2G2A, PLA2G2E, PLA2G5, PLA2R1, PLAAT3, PLCH2, PLD6,
PLEKHA2, PLEKHF1, PLEKHO1, PLEKHS1, PLET1, PLGRKT, PLK3, PLK5, PLPP1, PLS3, PLTP, PMAIP1, PML, PMPCA, PMS2, PNPLA1, PODNL1, POFUT2, POLA2, POLG, POU2AF1, POU3F1, PPAN, PPAN-P2RY11, PPDPF,
PPFIA1, PPIE, PPM1B, PPP1R14D, PPP1R3G, PPP1R42, PPP2R5C, PPP2R5D, PPP2R5E, PPP4R4, PPP6R3, PREX1, PRKAB2, PRKACB, PRKAR2B, PRKCE, PRODH, PROM1, PROSER1, PRP4K, PRPF19, PRPF3, PRPF40B, PRPH2, PRSS55,
PSD3, PSMD7, PTAR1, PTBP2, PTGER4, PTPN1, PTPN12, PTPN20, PTTG1IP, PVR, PVRIG, QSOX1, RAB12, RAB18, RAB40C, RAB8B, RAD51, RAD51D, RAD54B, RAF1, RAI14, RALB, RALGPS2, RAMP1, RANBP1,
RANBP2, RASGRF1, RASL10B, RASL11A, RASL12, RASSF1, RASSF2, RASSF4, RASSF5, RASSF7, RBBP6, RBBP9, RBFA, RBM5, RBM6, RBP3, RCHY1, RDM1, REEP1, REEP6, RELB, RESF1, RFC2, RFESD, RFX1,
RGCC, RGS2, RHEBL1, RHOB, RHOBTB3, RHOF, RHOQ, RICTOR, RIMS3, RLN1, RLN2, RMDN3, RNF19B, RNF216, RNF220, RO60, ROBO3, RPL11, RPL14, RPL31, RPRM, RPS14, RPS15, RPS27L, RPS6KB1,
RPS8, RRM2, RS1, RTEL1, RTKN, RTN3, RYBP, SACK1E, SAFB2, SAMD12, SAMD13, SAMSN1, SBDS, SBSN, SCIN, SCLT1, SCMH1, SCN1B, SCN8A, SCYL1, SDC1, SDHD, SEC24D, SEC61B, SELENOT,
SEMA3B, SEMA4D, SEMA4G, SEPTIN9, SERPINA1, SERPINA5, SERPINA6, SERPINA9, SERPINB1, SERPINB9, SETD1B, SFN, SFR1, SGK3, SH3PXD2B, SH3RF3, SH3TC1, SHANK3, SHB, SHOC2, SKIDA1, SLAMF8, SLAMF9, SLC11A2, SLC12A7,
SLC16A6, SLC22A10, SLC22A25, SLC22A9, SLC25A24, SLC25A37, SLC25A51, SLC25A52, SLC26A8, SLC30A1, SLC30A7, SLC30A8, SLC35F5, SLC35G3, SLC35G4, SLC35G5, SLC35G6, SLC37A2, SLC3A1, SLC40A1, SLC41A3, SLC49A3, SLC4A5, SLC51A, SLC51B,
SLC66A2, SLC6A7, SLC6A9, SLC8A3, SLC9A8, SLCO3A1, SLCO5A1, SLFN12, SLFN12L, SLFN14, SLFN5, SLK, SLX9, SMARCB1, SMOC1, SMOX, SNCA, SNRPB, SNRPB2, SNTA1, SNX10, SNX18, SNX19, SNX2, SNX24,
SOCS3, SOCS5, SOD2, SORBS2, SOX4, SPA17, SPATA19, SPATA2, SPATA45, SPATA9, SPATS2, SPRED2, SPRY4, SPSB1, SPTY2D1, SRF, SRM, SSB, SSBP3, ST3GAL3, ST3GAL5, STARD5, STIM2, STK24, STMN3,
STN1, STRA6, STUB1, SUCLG1, SUCLG2, SUCNR1, SULF2, SUPT7L, SUSD6, SV2A, SYCE3, SYNC, SYNDIG1, SYNDIG1L, SYNGR1, SYNGR4, SYNJ1, SYNPO2, SYT14, SZRD1, TAF15, TAGLN2, TAPT1, TAS2R4, TATDN3,
TBCC, TCEA3, TCEANC2, TCF7, TCF7L1, TCIRG1, TCOF1, TDO2, TERT, TESMIN, TET3, TEX35, TFAP2C, TFRC, TGFBI, TGFBR1, TGFBR2, THRB, THTPA, TICAM2, TIMM10, TLR1, TLR4, TLR6, TM4SF1,
TMC6, TMED7, TMED7-TICAM2, TMEM147, TMEM150C, TMEM154, TMEM171, TMEM174, TMEM209, TMEM218, TMEM240, TMEM25, TMEM250, TMEM255A, TMEM267, TMEM37, TMEM39B, TMEM40, TMEM44, TMEM53, TMEM59, TMEM70, TMPRSS12, TMPRSS2, TMX2,
TNFAIP3, TNFRSF10A, TNFRSF10B, TNFRSF10C, TNFRSF10D, TNFRSF11B, TNFRSF13B, TNFSF11, TNK2, TNNI1, TNPO1, TNRC18, TP53BP2, TPD52L2, TPM1, TRARG1, TREM2, TRIM14, TRIM21, TRIM27, TRIP4, TRMT10B, TRMT2A, TRMT44, TSC22D2,
TSHZ3, TSPAN10, TSPO2, TSTD2, TUBA1A, TUBD1, TUSC2, TXNDC8, TXNRD1, TYMP, U2AF1L4, UBE2C, UBE2E2, UBE2L6, UBE2QL1, UBE2W, UBIAD1, UBR2, UBTD2, UBXN2A, UCHL5, UCKL1, UEVLD, UFSP2, UGT2B10,
UGT2B11, UGT2B15, UGT2B17, UGT2B28, UGT2B4, UGT2B7, UNC93A, UPF3B, UPK2, UQCC3, URB2, UROC1, USF3, USP16, USP18, USP25, USP41P, USP42, UTF1, UTP23, VAMP5, VCPIP1, VEZF1, VMA21, VPS13C,
VPS16, VPS18, VPS53, VPS54, VPS8, VSIG2, VXN, WBP4, WDR20, WDR93, WFDC11, WFDC9, WFIKKN1, WNT1, WTAP, XXYLT1, YJU2B, YME1L1, YTHDF3, ZBED5, ZBTB17, ZBTB42, ZBTB8B, ZC4H2, ZCCHC14,
ZDHHC11, ZDHHC11B, ZDHHC20, ZDHHC23, ZDHHC7, ZDHHC8, ZEB2, ZFPM1, ZFTA, ZMAT4, ZMYM2, ZMYM4, ZNF121, ZNF148, ZNF160, ZNF180, ZNF22, ZNF24, ZNF266, ZNF335, ZNF347, ZNF35, ZNF385A, ZNF397, ZNF410,
ZNF429, ZNF436, ZNF438, ZNF445, ZNF488, ZNF496, ZNF507, ZNF512B, ZNF561, ZNF562, ZNF652, ZNF665, ZNF775, ZNF8, ZNF880, ZNRF3, ZSCAN22, ZSCAN30, ZSWIM3, ZSWIM4, ZYG11A
